D-sorbitol metabolic process
Rattus norvegicus, Gene Ontology annotations

The chemical reactions and pathways involving sorbitol (D-glucitol), one of the ten stereoisomeric hexitols. It can be derived from glucose by reduction of the aldehyde group.

Identifier: GO:0006060
Synonyms: sorbitol metabolism
Parent terms: is a hexitol metabolic process
Child terms with annotated genes: D-sorbitol biosynthetic process (1); D-sorbitol catabolic process (1)
Aspect: biological process
Evidence codes: ISO sequence orthology; ISS sequence or structural similarity

Genes annotated directly (2):
- Sord (sorbitol dehydrogenase): acts upstream of or within, ISO
- Akr1b1 (aldo-keto reductase family 1 member B1): involved in, ISS; ISO
